GO term: O-phosphoseryl-tRNA(Sec) selenium transferase activity
Species: Rattus norvegicus
Database: Gene Ontology annotations
Description: Catalysis of the reaction: O-phospho-L-seryl-tRNA(Sec) + selenophosphate + H2O = L-selenocysteinyl-tRNA(Sec) + 2 phosphate.
Identifier: GO:0098621
Synonyms: O-phospho-L-seryl-tRNA(Sec):L-selenocysteinyl-tRNA synthase; O-phosphoseryl-tRNA:selenocysteinyl-tRNA synthase; phosphoseryl-selenocysteinyl-tRNA selenium transferase activity; SepSecS
Parent terms: is a selenotransferase activity; is a catalytic activity, acting on a tRNA
Aspect: molecular function
Evidence codes: IEA electronic annotation; ISO sequence orthology

Genes annotated directly (1):
- Sepsecs (Sep (O-phosphoserine) tRNA:Sec (selenocysteine) tRNA synthase): enables, IEA; ISO
